# paranoid schizophrenia

Organism: Rattus norvegicus
Source: Alliance of Genome Resources disease annotations
Evidence codes: IEA electronic annotation

A schizophrenia characterized by delusions or auditory hallucinations of persecution or being plotted against without thought disorder, disorganized behavior, or affective flattening.

Associated genes (3):
- Pax6 (paired box 6): implicated via orthology, IEA based on PAX6 (Hsa)
- Kcnn3 (potassium calcium-activated channel subfamily N member 3): implicated via orthology, IEA based on KCNN3 (Hsa)
- Hspa1a (heat shock protein family A (Hsp70) member 1A): implicated via orthology, IEA based on HSPA1A (Hsa)

Identifier: DOID:1229
Synonyms: chronic paranoid schizophrenia; paranoid schizophrenias; paranoid type schizophrenia; paranoid type schizophrenia subchronic state; paraphrenia - late; paraphrenic schizophrenia
Parent terms: is a schizophrenia
